TSNARE1
Homo sapiens, miEAA, NPInter mature

microRNAs (2):
- hsa-miR-223-3p
- hsa-miR-7-2-3p
